Organism: Mus musculus
Source: Alliance of Genome Resources curated wild-type expression
Aspect: anatomical structure

Genes expressed here (34):
- Acta2 (actin alpha 2, smooth muscle, aorta): (TS24, immunohistochemistry) PMID:19530136
- Adamts19 (ADAM metallopeptidase with thrombospondin type 1 motif 19): (TS22, RNA in situ) PMID:31844321
- Adamts5 (ADAM metallopeptidase with thrombospondin type 1 motif 5): (TS22, knock-in reporter) PMID:21749862; (TS28, knock-in reporter) PMID:21749862
- Bgn (biglycan): (TS25, immunohistochemistry) PMID:21749862; (TS27, immunohistochemistry) PMID:24272803; 2 more
- Bmp2 (bone morphogenetic protein 2): (TS27, immunohistochemistry) PMID:21749862
- Ca2 (carbonic anhydrase 2): (TS21, immunohistochemistry) PMID:9084825; (TS22, immunohistochemistry) PMID:9084825
- Casp3 (caspase 3): (TS21, immunohistochemistry) PMID:21597012
- Ccn2 (cellular communication network factor 2): (TS24, RNA in situ) PMID:15376321; (TS22, RNA in situ) PMID:15376321
- Cd34 (CD34 antigen): (TS26, immunohistochemistry) PMID:21780244
- Col11a1 (collagen, type XI, alpha 1): (TS24, RNA in situ) PMID:8563024
- Crip2 (cysteine rich protein 2): (TS23, immunohistochemistry) PMID:21601656
- Cyp26b1 (cytochrome P450, family 26, subfamily b, polypeptide 1): (TS22, RNA in situ) PMID:35364055; (TS21, RNA in situ) PMID:35364055
- Dcn (decorin): (TS27, immunohistochemistry) PMID:24272803; (TS28, immunohistochemistry) PMID:24272803
- Evc (EvC ciliary complex subunit 1): (TS23, RNA in situ) PMID:19251731
- Evc2 (EvC ciliary complex subunit 2): (TS23, RNA in situ) PMID:19251731
- Fmod (fibromodulin): (TS28, immunohistochemistry) PMID:24272803; (TS27, immunohistochemistry) PMID:24272803
- Foxc1 (forkhead box C1): (TS23, RNA in situ) PMID:10474162; (TS21, RNA in situ) PMID:10474162; 2 more
- Foxc2 (forkhead box C2): (TS21, RNA in situ) PMID:10479458
- Gnb4 (guanine nucleotide binding protein (G protein), beta 4): (TS23, RNA in situ) PMID:21267068
- Hand1 (heart and neural crest derivatives expressed 1): (TS24, immunohistochemistry) PMID:19530136
- Hapln1 (hyaluronan and proteoglycan link protein 1): (TS26, immunohistochemistry) PMID:21780244
- Itga6 (integrin alpha 6): (TS21, immunohistochemistry) PMID:9019241; (TS26, immunohistochemistry) PMID:9019241
- Itgb1 (integrin beta 1 (fibronectin receptor beta)): (TS21, immunohistochemistry) PMID:9019241
- Lum (lumican): (TS27, immunohistochemistry) PMID:24272803; (TS28, immunohistochemistry) PMID:24272803
- Matr3 (matrin 3): (TS27, immunohistochemistry) PMID:25574029
- Mki67 (antigen identified by monoclonal antibody Ki 67): (TS21, immunohistochemistry) PMID:21597012
- Mxra8 (matrix-remodelling associated 8): (TS23, RNA in situ) PMID:21267068
- Nfatc1 (nuclear factor of activated T cells, cytoplasmic, calcineurin dependent 1): (TS21, immunohistochemistry) PMID:18418887; (TS21, RNA in situ) PMID:9515963
- Notch2 (notch 2): (TS22, immunohistochemistry) PMID:18330927; (TS24, knock-in reporter) PMID:18330927
- Npas3 (neuronal PAS domain protein 3): (TS22, RNA in situ) PMID:10534623; (TS24, RNA in situ) PMID:10534623
- Postn (periostin, osteoblast specific factor): (TS24, immunohistochemistry) PMID:18313657; (TS22, RNA in situ) PMID:11335131
- Sox9 (SRY (sex determining region Y)-box 9): (TS25, immunohistochemistry) PMID:21749862; (TS22, immunohistochemistry) PMID:21749862
- Tnmd (tenomodulin): (TS25, RNA in situ) PMID:11357195
- Vcan (versican): (TS27, immunohistochemistry) PMID:21749862; (TS28, immunohistochemistry) PMID:21749862; 2 more

Further genes annotated to more specific terms (1):
- Pdgfra (platelet derived growth factor receptor, alpha polypeptide)

Structure: pulmonary valve
Identifier: EMAPA:17872
Parent terms: is a semilunar valve
Child terms with annotated genes: pulmonary valve leaflet (5); pulmonary valve anulus (4)
